ZBED1 (zinc finger BED-type containing 1)
Homo sapiens, GTRD 20.06

Method: at least one ChIP-seq meta-cluster of the factor in the promoter, -1000 to +100 bp from the transcription start site

Bound genes (2578):
AAAS AAGAB AARS2 ABCB6 ABCF2 ABITRAM AC004771.3 AC005332.1 AC005332.4 AC005696.2 AC005920.1 AC006449.6 AC006581.1 AC007029.1 AC007686.3 AC008280.3 AC008443.4 AC008507.2 AC008686.1 AC008735.2 AC009126.1 AC009133.4 AC009309.1 AC009961.1 AC010271.2
AC010327.5 AC010761.5 AC011450.1 AC011815.1 AC012181.1 AC012181.2 AC012313.9 AC012615.1 AC013394.1 AC015795.1 AC015849.2 AC015908.4 AC017083.1 AC022364.1 AC025048.1 AC026191.1 AC026691.1 AC027279.2 AC048341.2 AC067930.1 AC068196.1 AC069185.1 AC069213.1 AC073263.2 AC073314.1
AC073389.1 AC078846.1 AC079305.1 AC083880.1 AC084018.2 AC084211.1 AC090023.2 AC092807.3 AC093512.1 AC098934.4 AC099811.5 AC100778.3 AC100830.2 AC100835.1 AC103591.3 AC105105.1 AC105137.2 AC106028.2 AC106739.1 AC114956.1 AC116021.1 AC117394.2 AC118553.1 AC120024.1 AC125611.3
AC130343.2 AC133550.3 AC135178.4 AC139530.1 AC142472.1 AC145207.2 AC145285.3 AC211476.2 AC233992.3 AC242426.2 AC242426.3 AC243585.2 AC245014.3 ACADM ACAP2 ACAP3 ACBD5 ACHE ACOT7 ACOX3 ACP2 ACP5 ACSL6 ACTG1 ACTL6B
ACTL8 ACTN1 ACTN1-DT ACYP2 ADAM10 ADAM15 ADAMTS3 ADAP2 ADARB1 ADAT1 ADAT2 ADGRA2 ADGRG1 ADI1 ADIPOR2 ADNP ADRM1 AFF3 AGPAT5 AGPS AGPS-DT AHI1 AIDA AIM2 AK6
AK7 AKAP8 AKIRIN1 AL031848.2 AL034428.1 AL034546.1 AL080276.2 AL109811.4 AL109945.1 AL121845.4 AL136309.4 AL137802.2 AL158152.2 AL158817.1 AL160291.1 AL161937.1 AL162258.2 AL355076.2 AL356488.2 AL357314.1 AL358933.1 AL359711.2 AL360012.1 AL365434.1 AL392086.1
AL451085.1 AL591222.1 AL592295.4 ALDH1A2 ALDH5A1 ALDOA ALG10B ALG5 ALG8 ALKBH4 ALKBH7 AMDHD2 AMOTL1 AMPD3 AMZ2 AMZ2P1 ANAPC4 ANKLE2 ANKRD11 ANKRD13D ANKRD17 ANKRD17-DT ANKRD36 ANKRD40 ANO8
ANP32E ANPEP ANTKMT AP000547.3 AP000769.2 AP001062.2 AP001160.3 AP001469.3 AP2A1 AP3S1 AP3S2 AP4B1 AP4E1 AP4M1 APLP2 APOL2 APTX ARF1 ARF6 ARHGAP11B-DT ARHGAP22 ARHGAP26 ARHGAP31-AS1 ARID1A ARID2
ARID5A ARIH1 ARIH2 ARL15 ARL2BP ARL4A ARL5B ARL8B ARPC1B ARPC5 ARPC5L ASB6 ASH1L ASIC4 ASPSCR1 ATF1 ATF3 ATF4 ATF5 ATF7IP ATF7IP2 ATG12 ATG4D ATL2 ATMIN
ATP13A4 ATP23 ATP2A2 ATP2C1 ATP5F1C ATP5IF1 ATP5MC2 ATP5MF ATP5MF-PTCD1 ATP5MJ ATP5MK ATP5PO ATP6V0C ATP6V0D1 ATP6V0D1-DT ATP6V1B2 ATP6V1H ATXN2 ATXN2L AURKAIP1 AUTS2 B2M B3GALT1-AS1 B3GALT4 B3GAT3
B4GALT6 BACC1 BAG3 BAHCC1 BANF1 BAZ1B BAZ2A BBLN BBS10 BBS4 BCAR3 BCAT1 BCL2A1 BCL2L1 BCL2L11 BCL7B BCL9L BCLAF1 BCOR BDNF-AS BFAR BHLHE40 BHLHE40-AS1 BICRA BICRAL
BIRC3 BLTP3B BLTP3B-DT BMF BMI1 BMP1 BMP2K BMP2K-DT BMS1 BMS1P4 BMS1P4-AGAP5 BNIP1 BOD1L1 BOLA1 BORCS8 BRCC3 BRD2 BRF2 BRK1 BROX BRWD1 BRWD3 BSDC1 BSG BTG1
BTK BUD23 BX284668.6 BYSL BZW1 C11orf21 C11orf68 C11orf98 C12orf57 C14orf93 C16orf95 C16orf95-DT C17orf75 C18orf32 C19orf38 C19orf48P C19orf53 C21orf58 C2CD3 C3orf38 C3orf86P C5orf24 C5orf34 C6orf120 C6orf47
C6orf89 C7orf25 C8orf33 C8orf88 CA8 CALM1 CALM2 CALR CAMSAP1 CAMTA2 CAPN15 CAPN7 CAPNS1 CAPRIN1 CAPS2 CARHSP1 CARHSP1-DT CASP10 CASS4 CBX3 CBX3P2 CBX8 CCAR1 CCAR2 CCDC107
CCDC137P1 CCDC18 CCDC183 CCDC51 CCDC57 CCDC80 CCDC88A CCDC88B CCDC91 CCL3-AS1 CCNB2 CCNC CCNG2 CCNL1 CCR5AS CCR7 CCRL2 CCT2 CCT3 CCT6B CCT6P3 CCZ1P1 CD164 CD36 CD37
CD46P1 CD59 CD68 CD69 CD74 CDC25B CDC25C CDK11A CDK12 CDKN2C CEBPG CELF1 CENPA CENPQ CENPU CEP128 CEP95 CERS5 CERT1 CFAP410 CFL1 CFLAR CGGBP1 CHCHD1 CHCHD10
CHCHD2P1 CHD2 CHD9 CHEK1 CHMP1A CHMP2A CHPF CHTOP CHURC1 CHURC1-FNTB CILK1 CIRBP CISD3 CISH CITED2 CKB CKMT2-AS1 CKS2 CLASP1 CLDN14-AS1 CLDND1 CLEC16A CLEC2D CLHC1 CLK1
CLK3 CLN8 CLNS1A CLP1 CLPX CMAS CMC2 CMC4 CMTR1 CNBP CNIH1 CNIH2 CNOT11 CNOT2 CNST CNTRL COA1 COA5 COG8 COIL COL6A4P1 COMMD2 COMMD3 COMMD3-BMI1 COPG1
COPS2 COPS7B COPZ1 COQ10B COQ3 COQ4 COQ6 COX5A COX7CP3 COX8A COXFA4 CPOX CPSF1 CPSF4 CR1L CR2 CRBN CREB1 CRK CRLF3 CSKMT CSRNP1 CTNNB1 CTSC CTTN
CTTNBP2 CTU2 CUL1 CUL4A CUL7 CWC15 CWC25 CXXC4 CXXC5 CYBA CYCS CYRIB CYSRT1 CYTIP DAGLA DAGLB DALRD3 DANCR DBF4B DCAF11 DCLRE1B DCP1A DCUN1D4 DCUN1D5 DDAH2
DDIT4 DDX18 DDX46 DDX5 DDX51 DECR2 DEGS1 DENND1A DENND1B DENND4A DENND4B DENND6A DENND6A-DT DENR DESI1 DGCR8 DGUOK DHRS12 DHRS2 DHX8 DIABLO DLD DLEU2 DMAP1 DNAH14
DNAJA1 DNAJB14 DNAJB2 DNAJB4 DNAJC14 DNAJC19 DNAJC2 DNAJC3 DNAJC3-DT DNAJC30 DNAJC8 DNAJC9-AS1 DNHD1 DNLZ DNMT3B DNTTIP2 DOLK DPM1 DPP9 DPY19L3 DPY19L3-DT DPY19L4 DPY30 DR1 DRAP1
DRG2 DTD1 DTHD1 DTL DTWD2 DUS2 DUSP2 DUSP22 DVL2 DYNC1LI2 DYNC1LI2-DT DYNLT1 DYNLT2 DYRK1A EBAG9 ECI1-AS1 ECI2-DT EDC4 EEA1 EEF1A1 EEF1A1P23 EEF1G EEF2 EEF2K EEFSEC
EFCAB11 EFCAB13 EFHC2 EFNA5 EHBP1L1 EHD1 EIF1AD EIF1B EIF2A EIF2B1 EIF2B3 EIF2B5 EIF3G EIF3M EIF4A1 EIF4A2 EIF4ENIF1 EIF4G2 EIPR1 ELF1 ELF2 ELL ELOVL6 ELP1 EMC3
EMD ENPP3 ENSG00000064489 ENSG00000100101 ENSG00000105889 ENSG00000120709 ENSG00000124593 ENSG00000156273 ENSG00000158169 ENSG00000159216 ENSG00000163156 ENSG00000169084 ENSG00000169093 ENSG00000176124 ENSG00000180385 ENSG00000181222 ENSG00000186184 ENSG00000186448 ENSG00000196605 ENSG00000198948 ENSG00000200084 ENSG00000202360 ENSG00000203804 ENSG00000206828 ENSG00000215154
ENSG00000215878 ENSG00000216331 ENSG00000223478 ENSG00000223745 ENSG00000224032 ENSG00000224086 ENSG00000224157 ENSG00000224358 ENSG00000224579 ENSG00000225138 ENSG00000225760 ENSG00000225880 ENSG00000225914 ENSG00000225981 ENSG00000226200 ENSG00000226435 ENSG00000227036 ENSG00000227540 ENSG00000227775 ENSG00000228175 ENSG00000228274 ENSG00000228288 ENSG00000228327 ENSG00000228393 ENSG00000229947
ENSG00000230284 ENSG00000230789 ENSG00000230832 ENSG00000230955 ENSG00000231471 ENSG00000231544 ENSG00000231856 ENSG00000232022 ENSG00000233396 ENSG00000233509 ENSG00000233626 ENSG00000234142 ENSG00000234174 ENSG00000234509 ENSG00000235088 ENSG00000235151 ENSG00000235361 ENSG00000235945 ENSG00000236153 ENSG00000236200 ENSG00000236591 ENSG00000237643 ENSG00000237797 ENSG00000237945 ENSG00000238018
ENSG00000238058 ENSG00000238123 ENSG00000239969 ENSG00000239985 ENSG00000240063 ENSG00000240180 ENSG00000240429 ENSG00000240875 ENSG00000242073 ENSG00000243479 ENSG00000244036 ENSG00000244879 ENSG00000245322 ENSG00000245904 ENSG00000245910 ENSG00000245958 ENSG00000247317 ENSG00000247324 ENSG00000248275 ENSG00000248925 ENSG00000249406 ENSG00000250264 ENSG00000250496 ENSG00000253603 ENSG00000253720
ENSG00000254067 ENSG00000254483 ENSG00000254732 ENSG00000254791 ENSG00000254929 ENSG00000254973 ENSG00000254979 ENSG00000255139 ENSG00000255198 ENSG00000255254 ENSG00000255432 ENSG00000255513 ENSG00000255568 ENSG00000255921 ENSG00000256100 ENSG00000257065 ENSG00000257135 ENSG00000257221 ENSG00000257622 ENSG00000258038 ENSG00000258082 ENSG00000258101 ENSG00000258186 ENSG00000258325 ENSG00000259003
ENSG00000259053 ENSG00000259251 ENSG00000259467 ENSG00000259784 ENSG00000259953 ENSG00000260213 ENSG00000260669 ENSG00000260742 ENSG00000260778 ENSG00000261420 ENSG00000261423 ENSG00000261471 ENSG00000261575 ENSG00000261761 ENSG00000261886 ENSG00000262633 ENSG00000262660 ENSG00000262810 ENSG00000262879 ENSG00000263212 ENSG00000263293 ENSG00000263809 ENSG00000263884 ENSG00000263934 ENSG00000264772
ENSG00000265257 ENSG00000265313 ENSG00000265888 ENSG00000267174 ENSG00000267179 ENSG00000267751 ENSG00000267990 ENSG00000268034 ENSG00000269026 ENSG00000269580 ENSG00000269968 ENSG00000270708 ENSG00000271040 ENSG00000271361 ENSG00000271380 ENSG00000271853 ENSG00000272523 ENSG00000272556 ENSG00000272617 ENSG00000272645 ENSG00000272662 ENSG00000272677 ENSG00000272679 ENSG00000272721 ENSG00000272752
ENSG00000272888 ENSG00000272967 ENSG00000273155 ENSG00000273217 ENSG00000273257 ENSG00000273269 ENSG00000273432 ENSG00000273537 ENSG00000273674 ENSG00000273734 ENSG00000274430 ENSG00000274760 ENSG00000276087 ENSG00000276089 ENSG00000276784 ENSG00000277072 ENSG00000277142 ENSG00000277427 ENSG00000277444 ENSG00000277599 ENSG00000277830 ENSG00000278050 ENSG00000278144 ENSG00000278217 ENSG00000278952
ENSG00000279140 ENSG00000279346 ENSG00000279491 ENSG00000279576 ENSG00000279584 ENSG00000279609 ENSG00000279744 ENSG00000279775 ENSG00000279901 ENSG00000280129 ENSG00000280194 ENSG00000280266 ENSG00000280326 ENSG00000280671 ENSG00000280987 ENSG00000281010 ENSG00000281311 ENSG00000281938 ENSG00000282988 ENSG00000283299 ENSG00000283515 ENTPD3-AS1 EPB41L4B EPC1 EPC1-AS1
EPC2 EPM2A-DT EPN1 EPS15-AS1 ERCC1 ERCC5 ERI2 ERMARD ERMP1 ERP44 ERVE-5 ESD ESYT1 ETFA ETFBKMT EXOC3L2 EXOC7 EXOG EXOSC3 EXOSC6 EXOSC9 EZR F11-AS1 F11R F2RL3
F8 FABP5P3 FADS1 FADS2 FAF1 FAM107B FAM114A2 FAM131A FAM138E FAM174C FAM184A FAM185A FAM204A FAM228B FAM3C FANK1 FAR1 FASN FASTKD5 FAXDC2 FBRS FBXO22 FBXO28 FBXO30 FBXO31
FBXO4 FBXO45 FBXO5 FBXO6 FBXW8 FBXW9 FCHO1 FDFT1 FDXR FEM1B FGFRL1 FHL3 FIBP FKBP8 FLNA FLYWCH1 FNDC3B FNIP1 FOSB FOSL1 FOXJ3 FOXK1 FOXK2 FOXO3 FPGT
FPGT-TNNI3K FRAT2 FRS3 FSAF1 FUCA2 FUNDC2 FUS FZD1 FZD3 G2E3 G3BP2 G6PC3 GABARAP GABARAPL2 GABPB1 GADD45A GADD45B GADD45GIP1 GALK2 GALNT11 GALNT7 GAPDH GARRE1 GAS5 GATA2
GATAD2A GATAD2B GATC GBA1 GBA1LP GCAT GCC2 GCLC GCSAM GDF15 GEMIN6 GEMIN7 GEMIN8 GFPT1 GGA2 GGNBP2 GIN1 GLUD1P2 GLUD1P3 GLUL GNA15-DT GNAS GNB1 GNB1-DT GNPAT
GOLGA2 GOLGA4-AS1 GOLM2 GORASP2 GOSR2 GP6 GPATCH3 GPBP1L1 GPKOW GPN2 GPN3 GPNMB GPR132 GPR160 GPR183 GPS2 GRB2 GRK6 GSPT1 GSTCD GSTP1 GTF2A1 GTF2A1-AS1 GTF2B GTF2H3
GTF2H4 GTF2IP12 GTF3C3 GTF3C5 GTPBP3 GUK1 GUSBP1 GUSBP2 GYPB GYPE GYS1 H1-10 H1-2 H1-3 H1-4 H1-5 H2AC10P H2AC11 H2AC12 H2AC13 H2AC14 H2AC15 H2AC16 H2AC17 H2AC20
H2AC21 H2AC6 H2AC7 H2AC8 H2AX H2BC10 H2BC11 H2BC12 H2BC13 H2BC15 H2BC16P H2BC17 H2BC18 H2BC21 H2BC4 H2BC5 H2BC6 H2BC7 H2BC8 H2BC9 H3-3B H3C1 H3C12 H3C4 H4C11
H4C12 H4C13 H4C16 H4C5 H4C8 HAPSTR1 HASPIN HDAC10 HDAC4 HDAC4-AS1 HDAC6 HDDC3 HDIP1 HDLBP HEATR1 HEBP2 HECW1 HECW2 HELQ HEMK2 HERC4 HERPUD1 HES1 HEXD HEXIM1
HEYL HFM1 HIGD2B HINT3 HIST1H3B HIVEP1 HLA-DMB HLA-DPA1 HMBS HMGB1 HMGN2 HMMR HMX3 HNRNPA2B1 HNRNPAB HNRNPD HNRNPF HNRNPH3 HNRNPL HNRNPLL HNRNPR HNRNPUL2 HNRNPUL2-BSCL2 HOMER2 HOOK2
HOOK3 HOXB-AS1 HOXB2 HPF1 HPN HPS3 HSP90AA1 HSP90AB1 HSP90B1 HSPA1A HSPA1B HSPA1L HSPA5-DT HSPB1 HSPD1 HSPE1 HSPE1-MOB4 HTR5A HUWE1 IBA57-DT ICAM5 ID2 ID3 IER5 IFNAR1
IFNGR1 IFRD2 IFT38 IFT81 IGF2R IGHJ3P IGHJ5 IGHJ6 IGHMBP2 IGLV4-69 IKZF2 IKZF4 IL16 IL1R1 IL4I1 IL4R IL6R-AS1 IMMT INAFM1 ING1 ING2 ING2-DT INIP INSIG1 INSIG1-DT
INTS1 INTS12 INTS14 INTS4 INTS5 INTS6 INTS6-AS1 INTS7 INTS8 INVS IQCH IQGAP1 IRAG2 IREB2 IRF2BPL IRF4 IRF8 IRF9 ISG20 ISLR2 ISYNA1 ITFG1 ITFG2 ITFG2-AS1 ITGAE
ITGAL ITGB5 ITPRID2 IZUMO4 JAGN1 JMJD1C JMJD6 JPT1 JPX JSRP1 JUND JUP KANSL2 KANSL3 KAT2B KAT6A KAT6B KATNA1 KBTBD2 KBTBD4 KBTBD7 KCNC3 KCNH6 KCTD10 KCTD20
KCTD21-AS1 KCTD5 KDELR2 KDM1A KDM3B KDM4D KEAP1 KHK KIAA0319L KIAA1586 KIF18A KIF21A KIF27 KIFBP KIN KLC1 KLF10 KLF13 KLF16 KLHDC10 KLHL12 KLHL17 KLHL21 KLHL24 KLHL27
KLK2 KMT2C KPNA1 KRABD2 KRT10 KRT10-AS1 KRT18 KXD1 LAMTOR5 LAMTOR5-AS1 LANCL2 LARP4 LCK LDHB LDLR LDLRAD4 LEF1 LEMD3 LEPROTL1 LIAS LIG4 LILRB1 LIMA1 LIMD1 LIN7C
LINC00052 LINC00240 LINC00467 LINC00471 LINC00620 LINC00886 LINC00958 LINC01029 LINC01126 LINC01128 LINC01275 LINC01287 LINC01366 LINC01409 LINC01465 LINC01531 LINC01547 LINC01929 LINC02090 LINC02281 LINC02432 LINC02593 LINC02762 LINC02772 LINC02777
LINC02909 LINC02980 LINC03143 LIPT1 LITATS1 LMNB1 LMNB1-DT LMTK2 LNCMB1 LNPEP LOC100130357 LOC100130612 LOC100288637 LOC100419928 LOC100507250 LOC101928053 LOC105370532 LOC105371734 LOC105372705 LOC105372738 LOC105374796 LOC105374971 LOC105379327 LOC107984948 LOC124900179
LOC124900275 LOC124903629 LOC124904613 LOC124904631 LOC124904695 LOC127814295 LPCAT1 LPIN1 LRIG1 LRPPRC LRRC14 LRRC24 LRRC27 LRRC28 LRRC37A3 LRRC37A6P LRRIQ3 LRSAM1 LRWD1 LSG1 LSM14A LSM5 LSM8 LSP1 LUC7L2
LUZP1 LY86 LY86-AS1 LY9 LYSMD1 LYSMD4 LZIC LZTFL1 MACO1 MACROH2A1 MAD1L1 MAD2L2 MAEA MAFK MAGOH MAGOH-DT MAK MALAT1 MAN1A2 MAN1C1 MAN2A2 MAN2C1 MANBAL MANF MAP1LC3B
MAP1LC3B2 MAP3K11 MAP3K5 MAPK1IP1L MAPK6 MAPK6-DT MAPKAP1 MAPKAPK3 MAPKAPK5 MAPKAPK5-AS1 MARCHF2 MARCHF6 MARCHF6-DT MARCHF7 MARCKSL1 MARK4 MASCRNA MASTL MAT2A MAZ MBD6 MBLAC2 MBNL1 MBOAT1 MBTPS2
MCAT MCCC2 MCL1 MCM7 MCMBP MCRIP2 MCUR1 MDH2 MDK MDM2 MDM4 MDP1 MED15 MED18 MED20 MED21 MED22 MED23 MED4 MED8 MELTF MEMO1 MEPCE METAP1 Metazoa_SRP
METTL15 METTL23 METTL2B MFAP3 MFAP4 MFGE8 MFSD11 MGAT2 MGME1 MICAL2 MICALL2 MICU2 MINDY2 MINDY2-DT MIR1302-3 MIR130AHG MIR142HG MIR146B MIR153-1 MIR155HG MIR3124 MIR3143 MIR3153 MIR3155A MIR3187
MIR3188 MIR3189 MIR3678 MIR3681HG MIR3913-1 MIR4425 MIR4449 MIR4493 MIR4519 MIR4530 MIR4674 MIR4706 MIR4727 MIR4754 MIR4766 MIR5087 MIR5091 MIR5188 MIR5194 MIR5695 MIR616 MIR7155 MIR762HG MIRLET7I MIRLET7IHG
MITD1 MKNK2 MLLT10 MLST8 MLXIP MLXIPL MMAB MMADHC MMP15 MMUT MND1 MNT MNX1 MOB1A MOB3A MOCS3 MORF4L1 MOV10 MPC1 MPLKIP MPP1 MPV17 MRFAP1L2 MROH1 MRPL12
MRPL15 MRPL16 MRPL17 MRPL20 MRPL21 MRPL28 MRPL30 MRPL35 MRPL48 MRPL53 MRPL55 MRPL58 MRPS16 MRPS18B MRPS18C MRPS23 MRPS24 MRPS25 MRPS31 MRTFA MS4A1 MSH6 MSL2 MSRB2 MSTO1
MTA2 MTCP1 MTDH MTERF1 MTERF3 MTERF4 MTF1 MTF2 MTG1 MTG2 MTHFD1L MTHFD2 MTIF2 MTMR12 MTMR9 MTOR MVK MXD1 MXD3 MYCL-AS1 MYL6B MYLIP MYO19 MYO1C MYO7A
NAA25 NAA35 NAA60 NAB2 NADK2 NAE1 NALT1 NAP1L1 NAPEPLD NAT10 NBN NCBP3 NCDN NCF2 NCOA3 NCOA4 NCOR1 NDEL1 NDFIP1 NDUFAB1 NDUFAF1 NDUFAF3 NDUFB9 NDUFC1 NDUFC2
NDUFC2-KCTD14 NDUFS3 NDUFS7 NDUFV2 NEAT1 NECAB3 NEDD9 NEIL3 NEK7 NEK8 NELFA NEMP2 NEMP2-DT NET1 NFAT5 NFATC3 NFE2 NFE2L2 NFKB2 NFKBIA NFYC NIBAN3 NIFK NIP7 NIPA2
NKTR NME3 NMNAT1 NOC4L NOL11 NOL12 NOP2 NOP53 NORAD NOSIP NOTCH1 NR1D2 NR1H3 NR2C1 NR2F6 NR3C1 NR4A2 NRF1 NRSN2 NSRP1 NSUN4 NSUN6 NT5C2 NTPCR NUCLEOLIN
NUDCD2 NUDT14 NUDT16L1 NUDT7 NUF2 NUP107 NUP153 NUP155 NUP188 NUP205 NUP214 NUP54 NUP62 NUSAP1 NXF1 OAZ1 ODAD1 ODC1 OGDH OGFOD3 OGT OIP5 OIP5-AS1 OPA1 ORAI3
ORC5 OSBPL8 OSGEPL1 OSGEPL1-AS1 OTUD5 OTUD7B OTX1 OXSM P2RX1 P4HA1 PABPC1 PABPC4 PABPN1 PAFAH2 PAIP1 PAK2 PARN PARP1 PARP2 PATL2 PAX6 PAXIP1 PAXIP1-DT PBK PBX2
PCBP1-AS1 PCCB PCF11 PCID2 PCLAF PCNT PCSK4 PDCD2 PDCD6 PDE3B PDE6D PDE8A PDIA6 PDIK1L PDLIM7 PDXDC1 PDXK PDXP PELI1 PEX12 PEX3 PFKP PFN4 PGP PGPEP1
PGRMC1 PGRMC2 PHAX PHF1 PHF12 PHF19 PHF20 PHF21A PHIP PHKB PIGC PIGG PIGL PIGN PIGO PIGW PIGZ PIK3AP1 PIK3R1 PIM1 PIP4K2B PIP4P2 PIPOX PISD PITRM1
PKM PKN1 PLA1A PLA2G4D PLAUR PLEC PLEKHF2 PLEKHG2 PLEKHG5 PLK4 PMAIP1 PMVK PNCK PNPLA8 PNRC2 POFUT4 POLDIP3 POLH POLK POLM POLR1C POLR2C POLR2F-AS1 POLR2H POLR2J
POLR2J4 POLR2L POLR3C POLR3G POM121 POM121C POMP POP5 PPA2 PPDPF PPHLN1 PPIA PPIB PPIP5K2 PPM1H PPME1 PPOX PPP1CC PPP1R10 PPP1R15A PPP1R2 PPP1R8 PPP2R5C PPP3R1 PPP4C
PPP6C PRANCR PRDX1 PRDX5 PRKAB2 PRKAG1 PRKRIP1 PRMT2IP PRMT7 PRNP PROS1 PROSER2 PRPF18 PRPF8 PRPSAP1 PRRG2 PRSS27 PRXL2B PSMA1 PSMC2 PSMC3IP PSMD11 PSMD6 PSME4 PSMG3
PSMG3-AS1 PSMG4 PSRC1 PTCD1 PTDSS1 PTEN PTGER3 PTK2 PTMA PTPN4 PTPN6 PTPRH PUS1 PUSL1 PXK PXN-AS1 PXT1 PYGB PYGO2 R3HCC1 RAB5IF RAB7A RAB7B RABEP1 RABEPK
RABGAP1 RABGAP1L RABGAP1L-DT RABGGTB RABL6 RACK1 RAD17 RAD21 RAD23A RAD54L RAD9B RAN RANBP6 RANBP9 RAP2B RARS1 RASGRP2 RASGRP4 RBBP5 RBFOX2 RBM17 RBM19 RBM28 RBM34 RBM39
RBM4B RBMX RCC1 RCC2-AS1 RDH13 REEP6 RELCH RERE REV3L REXO1 REXO5 RFFL RFT1 RFX1 RFXANK RGL1 RGS5 RHBDD2 RHBDL1 RHCE RHEX RHOBTB3 RHOC RHOF RHOG
RHOH RHOT1 RHOT2 RICTOR RILP RIN3 RING1 RINT1 RLF RMDN1 RMRP RN7SKP168 RN7SKP175 RN7SKP192 RN7SL521P RN7SL525P RN7SL692P RNA5SP242 RNA5SP243 RNA5SP324 RNF103 RNF103-CHMP3 RNF115 RNF166 RNF168
RNF170 RNF216P1 RNF217 RNF32 RNF32-DT RNPS1 RNU1-1 RNU1-108P RNU1-2 RNU1-67P RNU11 RNU12 RNU2-2 RNU2-37P RNU4-1 RNU4-2 RNU4-38P RNU4ATAC RNU5A-1 RNU5A-8P RNU5B-1 RNU5D-1 RNU5E-1 RNU5E-4P RNU5E-6P
RNU6-1055P RNU6ATAC RNU7-1 RNU7-27P RNVU1-14 RNVU1-15 RNVU1-18 RNVU1-2 RNVU1-21 RNVU1-22 RNVU1-23 RNVU1-26 RNVU1-27 RNVU1-28 RNVU1-2A RNVU1-3 RNVU1-31 RNVU1-34 RNVU1-4 RNVU1-6 RNY3P11 RO60 ROR2 RPL10 RPL11
RPL12 RPL13 RPL13A RPL17P41 RPL22L1 RPL26 RPL27A RPL28 RPL29 RPL3 RPL32 RPL32P3 RPL35 RPL36A RPL36A-HNRNPH2 RPL36AL RPL37 RPL38 RPL4 RPL41 RPL5 RPL6 RPL7A RPL8 RPL9
RPLP0 RPLP1 RPRD1A RPS10 RPS10-NUDT3 RPS11 RPS12 RPS15 RPS16 RPS18 RPS2 RPS20 RPS21 RPS21-DT RPS24 RPS25 RPS27 RPS27A RPS3 RPS3A RPS5 RPS6 RPS7 RPS8 RPSA
RRM2 RRP15 RSAD1 RSRC1 RTN4 RUNX1T1 RUVBL1-AS1 RWDD3 RWDD3-DT RXYLT1 RYR3 S100A11 S100PBP SAAL1 SACK1A SACK1E SAE1 SAMD11 SAMMSON SAMSN1 SAR1B SAT1 SAT1-DT SATB2 SAV1
SBNO2 SCAF11 SCAMP1 SCAMP1-AS1 SCAMP3 SCAMP5 SCAND3 SCARNA16 SCARNA2 SCFD1 SCG3 SCRIB SDAD1 SDHAF3 SDHAF4 SEC13 SEC14L1 SEC22B SEC22C SEC31A SECISBP2L SELENOH SEMA4C SENP5 SEPTIN2
SEPTIN7P13 SERINC3 SERTAD1 SETD4 SETD9 SETMAR SF3A3 SFI1 SFPQ SFT2D1 SFT2D2 SGK1 SGMS1 SGSM3 SH2B1 SH3BP5L SH3GL1 SHCBP1 SHOX2 SIDT1 SIRT1 SIRT5 SIX5 SKIL SKP1
SLAIN1 SLAMF1 SLC1A5 SLC24A1 SLC25A22 SLC25A4 SLC25A46 SLC26A11 SLC27A5 SLC2A1 SLC2A1-DT SLC2A3 SLC2A5 SLC30A5 SLC30A6 SLC30A6-DT SLC33A1 SLC35A2 SLC35A3 SLC35B1 SLC35B2 SLC38A2 SLC38A2-AS1 SLC38A8 SLC39A10
SLC39A11 SLC39A13 SLC3A2 SLC44A1 SLC60A2 SLC60A2-DT SLC6A8 SLC7A6 SLC7A6OS SLC9A1 SLC9A3-OT1 SLX9 SMAD2 SMAD3 SMARCAD1 SMARCAD1-DT SMARCC2 SMARCD2 SMCHD1 SMCO4 SMG1P3 SMG5 SMG6 SMG7 SMG7-AS1
SMG8 SMIM12 SMIM15 SMIM30 SMU1 SNAI1 SNF8 SNHG1 SNHG11 SNHG17 SNHG19 SNHG20 SNHG25 SNHG3 SNHG4 SNHG5 SNHG7 SNORA13 SNORA26 SNORA40 SNORA50C SNORA57 SNORA78 SNORA7A SNORD101
SNORD104 SNORD118 SNORD12C SNORD14E SNORD15A SNORD25 SNORD26 SNORD27 SNORD43 SNORD45C SNORD46 SNORD54 SNORD55 SNORD60 SNORD95 SNRNP27 SNRPB2 SNRPC SNRPD1 SNTB2 SNX30 SNX30-DT SNX5 SOCS2 SOCS2-AS1
SOCS3 SOCS3-DT SOCS4 SOD1 SORL1 SOX2-OT SPACA6 SPAG9 SPATA1 SPATA33 SPCS3 SPDYC SPHK1 SPINK4 SPMAP2L SPOCD1 SPPL2A SPRED1 SPTY2D1 SQSTM1 SRA1 SRBD1 SRCAP SRCIN1 SRD5A3
SRD5A3-AS1 SRGAP3 SRGN SRP9 SRRM2 SRRM2-AS1 SRRM3 SRSF2 SRSF3 SRSF5 SRSF6 SRSF7 SSBP2 SSC4D SSR4P1 ST13 ST3GAL3 ST6GAL1 ST7L ST8SIA6 STAG3L5P STAM STAM-DT STARD4 STAT1
STAT2 STAT3 STAT5B STEEP1 STK17B STK32C STOML2 STRN STX16 STX16-NPEPL1 STX18 STX18-AS1 STXBP1 STYXL1 SUB1 SUGCT SUGT1 SUGT1-DT SUGT1P4-STRA6LP SUGT1P4-STRA6LP-CCDC180 SUPT5H SURF1 SURF2 SWI5 SYCE2
SYCE3 SYCP2L SYDE2 SYNC SYNRG SZT2 TACC3 TAF1 TAF13 TAF15 TAF1D TAF2 TAF4 TAF9 TAGLN2 TAL1 TAMM41 TANC1 TAP2 TARDBP TARS2 TASOR2 TATDN1 TBC1D1 TBC1D19
TBC1D22A TBC1D8 TBCC TBILA TBL1X TBL1XR1 TBPL1 TCF7 TCIRG1 TCP1 TCP11L2 TCTN1 TDH TDP1 TDRD7 TECR TEDC1 TEFM Telomerase-vert TERC TFB2M TFEB TFRC TGIF1 TGOLN2
TGS1 THADA THAP2 THAP9 THAP9-AS1 THOC1 THUMPD3 TIAL1 TIGD6 TIMM13 TIMM17A TIMMDC1 TIPARP TIPIN TJP3 TLCD1 TLE2 TLK1 TLR1 TMA16 TMA7 TMBIM1 TMCO1 TMCO4 TMED1
TMED5 TMEM101 TMEM129 TMEM14C TMEM165 TMEM167B TMEM179B TMEM18 TMEM183A TMEM198 TMEM198B TMEM230 TMEM242 TMEM248 TMEM259 TMEM267 TMEM277P TMEM41A TMEM41B TMEM44 TMEM68 TMEM69 TMEM79 TMEM9 TMOD3
TMSB10 TNC TNF TNFSF14 TNIP1 TNNT1 TNRC6C TOB1 TOB1-AS1 TOB2 TOMM22 TOP3B TPK1 TPM3 TPTEP1 TRAC TRAF3IP2-AS1 TRAF7 TRAFD1 TRAJ10 TRAJ11 TRAJ12 TRAJ31 TRAJ47 TRAJ49
TRAJ7 TRAK1 TRAK2 TRAPPC4 TRCR1 TRGV7 TRIAP1 TRIB1 TRIB3 TRIM24 TRIM28 TRIM52 TRIM6 TRIM6-TRIM34 TRIP11 TRIP4 TRIR TRMT10C TRMT11 TRMT112 TRMT44 TRPC4AP TRPM4 TRUB2 TSACC
TSC22D1 TSC22D4 TSEN15 TSFM TSG101 TSGA10 TSLIG3C TSN TSPAN4 TSPOAP1 TSPOAP1-AS1 TSSK3 TTBK2 TTC23 TTC27 TTC41P TTC9C TTI2 TTLL9 TUBA1C TUBB4B TUBGCP3 TUBGCP4 TUBGCP5 TXN2
TXNIP TXNRD1 UBA2 UBAC2 UBAC2-AS1 UBB UBC UBE2D1 UBE2E3 UBE2H UBE2J2 UBE2O UBE2Q2 UBE2S UBE2V1P4 UBE3B UBOX5 UBR3 UBTF UBXN1 UCHL5 UCP2 UHMK1 UNC13D UNC50
UPF2 UPF3A UQCC5 UQCRB UQCRB-AS1 UQCRFS1-DT UROS USP20 USP28 USP30 USP33 USP38 USP38-DT USP53 USP54 USPL1 UTP14A UTP25 VAMP4 VARS1 VARS2 VASN VCPKMT VDR VILL
VIM VIRMA VIRMA-DT VMP1 VPS29 VPS37B VPS51 VPS52 VPS72 VPS9D1 VWA7 VWDE WAC WASHC2C WASHC2FP WBP4 WDHD1 WDR18 WDR24 WDR27 WDR31 WDR53 WDR55 WDR70 WDR74
WDR89 WEE1 WIZ WRNIP1 WWC2-AS1 XPNPEP3 XPO5 XPO6 XPO7 XTBD1 YAE1 YAE1-DT YAF2 YARS1 YIF1B YIPF3 YME1L1 YPEL4 YTHDF2 YWHAE YWHAZ Y_RNA Z93241.1 ZBTB17 ZBTB20
ZBTB33 ZBTB35 ZBTB37 ZBTB4 ZC3H10 ZC3H12A ZC3H3 ZC3H4 ZC3H6 ZC3HC1 ZC4H2 ZCCHC2 ZCCHC7 ZCCHC9 ZCWPW1 ZDHHC12 ZDHHC14 ZDHHC4 ZEB2 ZEB2-AS1 ZER1 ZFAND1 ZFAS1 ZFC3H1 ZFP36
ZFP36L2 ZFYVE21 ZFYVE28 ZKSCAN8 ZMAT2 ZMYM2 ZNF101 ZNF12 ZNF160 ZNF184 ZNF195 ZNF212 ZNF219 ZNF227 ZNF23 ZNF268 ZNF271P ZNF276 ZNF282 ZNF326 ZNF384 ZNF391 ZNF394 ZNF398 ZNF425
ZNF440 ZNF449 ZNF451 ZNF460 ZNF460-AS1 ZNF496 ZNF530 ZNF544 ZNF551 ZNF580 ZNF581 ZNF586 ZNF592 ZNF593 ZNF609 ZNF620 ZNF622 ZNF623 ZNF627 ZNF652-AS1 ZNF654 ZNF672 ZNF687-AS1 ZNF692 ZNF692-DT
ZNF7 ZNF700 ZNF721 ZNF746 ZNF75D ZNF821 ZNF823 ZNF827 ZNF830 ZNF839 ZNF843 ZNF850 ZNF850-DT ZNF852 ZNFX1 ZNHIT2 ZRANB2 ZRANB2-DT ZSCAN12 ZSCAN16-AS1 ZSCAN25 ZSCAN29 ZSCAN30 ZSCAN9 ZSWIM6
ZSWIM8 ZWILCH ZZZ3
